# regulation of metaphase/anaphase transition of cell cycle

Organism: Homo sapiens
Source: Harmonizome dataset GO Biological Process Annotations 2015
Set type: biological process

Any process that modulates the frequency, rate or extent of metaphase/anaphase transition of cell cycle. (Gene Ontology, GO_1902099)

Genes (45):
ANAPC1 ANAPC10 ANAPC11 ANAPC2 ANAPC4 ANAPC5 ANAPC7 APC ATM BUB1 BUB1B BUB3 CDC16 CDC20 CDC23 CDC26 CDC27 CDC6 CENPE CENPF CSNK2A1 CSNK2A2 CUL3 DLGAP5 ESPL1
KLHL22 MAD1L1 MAD2L1 MAD2L2 MOS NEK6 NSMCE2 PLK1 PSMG2 PTEN RB1 SMC5 STIL TEX14 TPR TTK UBE2C UBE2D1 UBE2E1 ZNF207

Link: http://amigo.geneontology.org/amigo/term/GO:1902099
